# LRRC52 IDG ionchannel ARCHS4 coexpression

Organism: Homo sapiens
Source: Enrichr library ARCHS4 IDG Coexp
Set type: genes whose expression correlates most with the named gene across public RNA-seq samples
Resource: http://amp.pharm.mssm.edu/archs4

Genes (299):
AC004987.9, AC130709.1, ACKR5, ACSBG2, ACTL7A, ACTL7B, ACTRT2, ADAM6, ADAMTS20, AGAP13P, AKAP17BP, AKAP3, AKAP4, AKNAD1, AL121578.7, ANKRD30BP3, ANKRD53, ANTXRL, ATXN3L, AXDND1, BCLAF1P1, BOD1L2, BPIFA3, C10orf120, C10orf62,
C11orf42, C16orf78, C16orf82, C1QTNF3, C20orf141, C20orf173, C21orf140, C2orf78, C3orf22, CABS1, CALR3, CAPZA3, CBY2, CCDC185, CCDC187, CCDC188, CCDC196, CCDC54, CCDC63, CFAP144P1, CIMAP1D, CLK2P1, COX8C, CPAP, CRISP2,
CRYAB, CST13P, CTA-246H3.8, CTAGE1, CTB-134H23.2, CTC-441N14.4, CTC-479C5.6, CTD-2008P7.6, CXorf51B, CYLC1, CYP11B1, DBIL5P, DNAJB7, DNAJB8, DNAJC4, DRICH1, DUSP21, EIF4BP8, ELOA2, EQTN, ERICH2, ETNK2, EVX1, EVX2, FAM153A,
FAM153B, FAM186A, FAM187B, FAM209A, FAM209B, FAM238B, FBXO39, FNDC8, FSCB, GARIN1A, GARIN1B, GARIN2, GARIN3, GARIN4, GARIN5B, GARIN6, GIGYF2, GOLGA2P6, GOLGA6A, GOLGA6B, GOLGA6C, GOLGA6D, GOLGA6L10, GOLGA6L2, GOLGA6L3P,
GOLGA6L5P, GOLGA6L7, GOLGA8F, GOLGA8G, GOLGA8K, GOLGA8O, GOLGA8T, GTF2IP12, GTF2IP20, GTSF1L, H1-7, H1-9P, HMGB4, HOMER2P1, HOMER2P2, HSFY1, HSFY1P1, HSFY2, HSPA1L, HTR2C, IQCF4P, KIF2B, LELP1, LHCGR, LMNTD2,
LOXHD1, LRRC37A11P, LRRC37A6P, LRRC37A9P, LRRC74A, LRTM3, LYRM9, MARCHF10, MEIOC, MROH5, MS4A14, MS4A6E, NECTIN3, NPIPB4, NPIPB6, NSUN4, NT5C1B, NT5DC4, ODAD2, ODF1, OLFM3, OR11H7, OR11K1P, OR2H1, OR7E101P,
OR7E104P, OR7E156P, OXCT2, PCSK4, PGK2, PHF7, PLCZ1, POLR1HASP, PPP1R2C, PRM1, PRM2, PRM3, PRNT, PRR30, PRSS37, PRSS58, RAD21L1, RGPD3, RGS22, RNASE11, RNASEH1P2, RNF133, RNF148, RNF151, RP11-100G15.12,
RP11-1023L17.2, RP11-104H15.12, RP11-114H24.2, RP11-1379J22.7, RP11-147L13.7, RP11-160C18.2, RP11-244K5.6, RP11-249L12.1, RP11-24M17.5, RP11-266L9.3, RP11-294C11.11, RP11-360D2.1, RP11-384K6.6, RP11-402G3.5, RP11-403F21.4, RP11-404K5.2, RP11-457D20.2, RP11-483E23.2, RP11-486O13.5, RP11-526D8.7, RP11-527L4.9, RP11-546B8.5, RP11-566K19.5, RP11-578F21.4, RP11-613H2.1,
RP11-632K20.6, RP11-727F15.14, RP11-798K23.3, RP11-823P9.3, RP11-848G14.5, RP11-91K8.4, RP11-98J23.1, RP13-254B10.1, RP4-614O4.11, RP4-816N1.8, RP5-860F19.8, SEPTIN4, SLC35G6, SLC6A10P, SLFNL1, SMCP, SMKR1, SOFU1, SOX30, SPACA4, SPANXD, SPANXN1, SPANXN2, SPANXN4, SPANXN5,
SPATA12, SPATA3, SPATA31A1, SPATA31A3, SPATA31A5, SPATA31C1, SPATA31C2, SPATA31D1, SPATA31D3, SPATA31D4, SPATA31D5P, SPATA31E1, SPATA31F1, SPATA31F2P, SPATA32, SPATC1, SPEM1, SPEM2, SPPL2C, SPZ1, SRRM5, ST6GALNAC2, STPG3, SUMO1P1, TAS2R15P,
TBATA, TBC1D26, TBC1D28, TBC1D29P, TBC1D3, TBC1D3B, TBC1D3F, TBC1D3G, TBC1D3H, TBC1D3P1, TBC1D3P2, TCP11, TEKT5, TEX26, TEX38, TEX44, TEX55, TEX56P, TMCO2, TMCO5A, TMCO5B, TMEM191A, TMEM191C, TMEM31, TNP1,
TNP2, TP53TG5, TPD52L3, TPPP2, TRBV23-1, TRIM17, TRIM42, TRMT5, TSKS, TSPAN16, TSSK1B, TSSK2, TSSK3, TSSK6, TTLL8, TXNDC2, U51561.1, UBE2U, UBL4B, UBQLN3, UBQLNL, VN1R32P, WDR64, ZDHHC19
